microRNA set: platelet-derived growth factor receptor binding
Species: Mus musculus
Database: miEAA, miRPathDB GO Molecular function mature

microRNAs (1):
mmu-miR-33-5p
